# L-741,626

Organism: Homo sapiens
Source: DSigDB
Evidence: PubChem bioassay activity

Targets (15):
- IDH1 (isocitrate dehydrogenase (NADP(+)) 1): Potency 18.3564 uM
- CHRM1 (cholinergic receptor muscarinic 1)
- DRD3 (dopamine receptor D3)
- HTR2B (5-hydroxytryptamine receptor 2B)
- MTOR (mechanistic target of rapamycin kinase): Potency 2.3281 uM
- THPO (thrombopoietin): Potency 10.0 uM
- CYP2D6 (cytochrome P450 family 2 subfamily D member 6 (gene/pseudogene)): Potency 0.3162 uM
- DRD2 (dopamine receptor D2): Potency 0.0457509 uM
- MAP4K2 (mitogen-activated protein kinase kinase kinase kinase 2)
- CYP1A2 (cytochrome P450 family 1 subfamily A member 2)
- DRD1 (dopamine receptor D1): Potency 6.3096 uM
- TDP1 (tyrosyl-DNA phosphodiesterase 1): Potency 8.4144 uM; Potency 9.2 uM; Potency 12.9953 uM; Potency 16.3601 uM
- KCNH2 (potassium voltage-gated channel subfamily H member 2): Potency 0.7943 uM
- CYP3A4 (cytochrome P450 family 3 subfamily A member 4): Potency 2.5119 uM
- HTR2A (5-hydroxytryptamine receptor 2A)
